Organism: Sus scrofa
Source: Gene Ontology annotations
Aspect: biological process
Evidence codes: IEA electronic annotation

Genes annotated directly (2):
- KIF14 (kinesin family member 14): involved in, IEA
- DLL1 (delta like canonical Notch ligand 1): involved in, IEA

GO term: cerebellar Purkinje cell layer structural organization
The process that contributes to the act of creating the structural organization of the cerebellar Purkinje cell layer. This process pertains to the physical shaping of a rudimentary structure. The Purkinje cell layer lies just underneath the molecular layer of the cerebellar cortex. It contains the neuronal cell bodies of the Purkinje cells that are arranged side by side in a single layer. Candelabrum interneurons are vertically oriented between the Purkinje cells. Purkinje neurons are inhibitory and provide the output of the cerebellar cortex through axons that project into the white matter. Extensive dendritic trees from the Purkinje cells extend upward in a single plane into the molecular layer where they synapse with parallel fibers of granule cells.
Identifier: GO:0021693
Synonyms: cerebellar Purkinje cell layer structural organisation
Parent terms: is a anatomical structure arrangement; part of cerebellar Purkinje cell layer morphogenesis; part of cerebellar cortex structural organization
